Organism: Homo sapiens
Source: Enrichr library Reactome 2022
Set type: genes taking part in a curated pathway
Resource: https://reactome.org/download-data

Genes (33):
ADCY1, ADCY2, ADCY4, ADCY5, ADCY6, ADCY7, ADCY8, ADCY9, CALM1, CAMK2A, CAMK2B, CAMK2D, CAMK2G, CAMK4, CAMKK1, CAMKK2, CREB1, GRK2, KPNA2, NBEA, PDE1A, PDE1B, PDE1C, PRKACB, PRKACG,
PRKAR1A, PRKAR1B, PRKAR2A, PRKAR2B, PRKCA, PRKCD, PRKCG, PRKX

Set: CaM Pathway R-HSA-111997
